Organism: Canis lupus familiaris
Source: Gene Ontology annotations
Aspect: biological process
Evidence codes: IEA electronic annotation; ISS sequence or structural similarity

Genes annotated directly (3):
- APOE (apolipoprotein E): involved in, IEA
- PDGFB (platelet derived growth factor subunit B): involved in, ISS
- PDGFRA (platelet derived growth factor receptor alpha): involved in, IEA

Further genes annotated to more specific terms (6):
ADAMTS18 ALOX12 CD9 PRKCD SH2B3 TMX1

GO term: negative regulation of platelet activation
Any process that decreases the rate or frequency of platelet activation. Platelet activation is a series of progressive, overlapping events triggered by exposure of the platelets to subendothelial tissue.
Identifier: GO:0010544
Parent terms: is a regulation of platelet activation; is a negative regulation of blood coagulation; is a negative regulation of cell activation
Regulates: negatively regulates platelet activation
Child terms with annotated genes: negative regulation of platelet aggregation (6)
